Organism: Mus musculus
Source: Rat Genome Database Pathway Ontology annotations
Evidence codes: IEP expression pattern; ISO sequence orthology

Genes annotated directly (3):
- Adipor2 (adiponectin receptor 2): IEP PMID:18755807; IEP PMID:27220557; ISO PMID:16823476; 1 more
- Adipor1 (adiponectin receptor 1): ISO PMID:16823476
- Adipoq (adiponectin, C1Q and collagen domain containing): ISO PMID:16823476

Pathway: adiponectin signaling pathway
Adiponectin signaling, by a hormone secreted by the adipose tissue, impacts on metabolic pathways such as glucose and lipid metabolism, possibly via activation of the AMPK pathway. Its deregulation has been linked to obesity, cardiovascular diseases, diabetes and metabolic syndrome.
Identifier: PW:0000563
Parent terms: is a peptide and protein hormone signaling pathway
